# ZFP57 (ZFP57 zinc finger protein)

Organism: Homo sapiens
Source: ChEA3 tissue library, endocrine glands
Content: genes co-expressed with the factor in samples of this tissue

Co-expressed genes (300):
TBC1D3D, AC144838.3, ILF2P2, DDX55P1, GABRR2, HNRNPA3P3, CH507-254M2.4, SF3A3P2, CENPVL1, RP11-141O19.1, KRT8P21, KRT3, IFNWP18, OR5J2, VN1R66P, RP11-21C4.5, IGLVIV-65, OR4A43P, RP11-575M4.1, RP11-572P18.2, OR2J1, XTBD1P2, RP11-313H3.1, SLC2A7, SPATA31A5,
RP11-782K4.1, RP11-1H15.1, RP11-666A1.7, TCP10L2, OR7E26P, TSPY14P, AC004941.5, BARHL2, UGT2A3, TBC1D3P1, ACTL7B, RP11-344L21.1, RP11-304C16.3, IFNWP9, RP11-146F11.3, RP11-350E12.4, NANOGNBP3, RP3-520B18.1, RP11-33I11.3, A3GALT2, RPSAP24, FXYD7, RP11-184I16.3, FAM90A23, VAX2,
CH17-60O17.4, AC092106.2, ACTR3BP5, CENPVL3, AC080002.1, C20orf202, CTC-830E23.1, AC012078.2, RP11-88E18.1, TNRC18P2, RPL23AP19, RAP2CP1, RP11-680E19.2, SPATA31A6, TCP10L3, RP11-526K21.2, CYP4F23P, CH507-145C22.2, AC108925.1, RP11-39E3.4, LRRC37A14P, NDUFB4P12, HSPA8P7, RBMX2P3, RPL12P23,
RP11-701I24.1, RP3-522P13.2, CICP4, RP11-412B14.2, RP5-837M10.1, TBC1D3F, LLPHP2, RRH, AK3P5, AQP12A, RP11-613E4.5, HIPK4, SCB-64M4.1, LRRC73, MAGEA13P, KB-1205A7.1, TMEM190, GSTA5, TBC1D3E, OR2D2, TREML2, ATP5MC1P6, SEPTIN7P7, RP11-473O4.1, LRRC63,
HNRNPCP1, DKK4, PSMC1P7, RFPL2, CTA-313A17.2, RP11-571M6.15, GLIPR1L1, ALG1L9P, OR10V3P, WNT11, PTGES3P2, UPK2, RPL10AP3, TMSB4Y, AC007283.4, RPL12P29, FCER2, EBP, RP11-214J9.1, USH1G, GAPDHP42, CHST13, UPF3AP3, LSS, LRRC37A11P,
AC069513.1, DNAJC19P5, RP11-54I5.1, AC006014.7, RP11-434D2.11, EIF5AP4, RP11-530A18.1, FAM90A24, FAHD2B, RIPPLY2, RP11-798G7.4, MVD, CTXN2, SLC47A1P1, CD72, ENDOV, RP11-5P22.1, RP4-718P11.1, CH507-9B2.4, RFLNA, NKAPL, TMEM53, F11, LYG2, ERG28,
C8orf74, PEBP1P3, OR51I2, MAT1A, DAP3P2, RP11-995C19.2, CTD-2318O12.1, CTRB2, RUFY4, RP1-153P14.3, MRPL40P1, AC243945.1, RP11-12L8.2, ABHD17AP3, GCK, TSNAXIP1, SIL1, GRM5, RP11-629O4.1, FAM197Y9, EIF4BP4, CST9, NENFP2, NECAP1P1, RP11-47A17.2,
DGAT2L7P, OR52E1, PPIL1P1, MSMB, CACNG5, LCE5A, RP11-116B19.2, EVX2, PVALEF, RP11-636N17.1, USP17L23, MICC, CSTP2, LRRC37A12P, KRT18P41, SCARB1, AF146191.8, EMC9, RP11-10F11.2, TRBV6-1, DEFB127, RP11-140C5.3, CTD-2195M18.2, CYP4F9P, RP11-419M24.1,
VN1R96P, IZUMO1R, RP11-109L13.5, GPR101, OPALIN, KIF18BP1, RARRES2P1, FAM27E2, SDR42E1P1, RP11-747I9.1, RP11-791G16.5, RP1-305G21.1, RP11-182E14.1, CTD-2651B20.4, CTC-447K7.1, RP11-34H11.3, CH17-128G5.1, RP13-75G22.1, OR2A12, AL590762.7, THAP12P8, ALG1L7P, HSFX2, OR4G2P, IGLVV-58,
ACTL9, MRPL2P1, INSL3, ARSLP1, RP11-54C4.2, ZNF541, KRT19P1, FDPSP4, OR2A5, DNAI2, TPRX1, CYP26A1, MYRFL, TMEM82, CNFN, RP11-66N5.2, RP11-483E23.3, IGHVII-28-2, RFPL3, IGLVI-38, USP17L27, USP17L28, USP17L29, USP17L30, SPACA5B,
PPP1R2P4, OR5M4P, PSTPIP1, USP17L5, IGHVIII-11-1, PARP4P2, OR5D18, PABPC1P5, RP11-1084J3.3, KATNBL1P2, HNRNPMP1, KRT17P2, GAPDHP54, ADAM21P1, ENPP7P14, RP11-266L9.3, KRT8P36, ABCG8, MCCD1P2, AC105342.1, RP11-440D17.5, RP11-313I2.10, OR6M2P, BTBD6P1, FGFR4,
UNC93B4, POM121L2, RPL5P4, CUBNP3, AZIN2, INTS15, REX1BD, EPX, XXBAC-BPG111L9.8, DUX4L17, RP5-850E9.3, RP11-588L15.1, RP11-292I17.1, RP11-740N7.4, RP5-1136G13.1, SDR42E1P2, PGLYRP4, MTND6P6, RP11-355B11.1, TRIM60P15, RP11-1217F2.17, AC013403.13, FAM166AP10, RP11-170N16.1, CASP16P
